Organism: Homo sapiens
Source: miEAA, miRPathDB GO Molecular function mature

microRNAs (28):
- hsa-miR-1-3p
- hsa-miR-1205
- hsa-miR-125a-5p
- hsa-miR-126-5p
- hsa-miR-135a-5p
- hsa-miR-140-5p
- hsa-miR-145-5p
- hsa-miR-155-5p
- hsa-miR-17-5p
- hsa-miR-200a-3p
- hsa-miR-2110
- hsa-miR-22-3p
- hsa-miR-222-3p
- hsa-miR-223-3p
- hsa-miR-324-5p
- hsa-miR-34a-5p
- hsa-miR-3680-3p
- hsa-miR-374c-3p
- hsa-miR-429
- hsa-miR-449a
- hsa-miR-4527
- hsa-miR-4699-3p
- hsa-miR-5701
- hsa-miR-615-3p
- hsa-miR-6503-5p
- hsa-miR-892b
- hsa-miR-92a-1-5p
- hsa-miR-92a-3p

microRNA set: repressing transcription factor binding
